Muscle stem cell, Muscle
Mus musculus, CellMarker 2.0

Cell Ontology: CL:0000355
Papers: Murine muscle stem cell response to perturbations of the neuromuscular junction are attenuated with aging. eLife 2021 (PMID 34323217)
Tissue: Muscle
Condition: normal

Marker genes (2):
- B1-integrin: experiment (PMID 34323217)
- Cxcr4 (C-X-C motif chemokine receptor 4): experiment (PMID 34323217)
